Disease: congenital muscular dystrophy-dystroglycanopathy type A11
Species: Xenopus laevis
Database: Alliance of Genome Resources disease annotations
Description: A congenital muscular dystrophy-dystroglycanopathy type A that has material basis in homozygous or compound heterozygous mutation in B3GALNT2 on 1q42.3.
Identifier: DOID:0111230
Synonyms: congenital muscular dystrophy-dystroglycanopathy with brain and eye anomalies, type A11; MDDGA11; muscular dystrophy-dystroglycanopathy (congenital with brain and eye anomalies), type A, 11; Walker-Warburg syndrome or muscle-eye-brain disease B3GALNT2-related
Parent terms: is a congenital muscular dystrophy-dystroglycanopathy type A
Evidence codes: IEA electronic annotation

Associated genes (1):
- b3galnt2.L (beta-1,3-N-acetylgalactosaminyltransferase 2 L homeolog): implicated via orthology, IEA based on B3GALNT2 (Hsa)
